Transcription factor: RBCK1 (RANBP2-type and C3HC4-type zinc finger containing 1)
Species: Homo sapiens
Database: ChEA3 tissue library, endocrine glands
Content: genes co-expressed with the factor in samples of this tissue

Co-expressed genes (300):
AUP1, CDK9, IZUMO4, ZDHHC8, POLRMT, FHOD1, TMEM150A, DVL1, ARFGAP1, SSBP4, DENND4B, TUBGCP2, EML3, MAF1, CDC16, CPSF1, MAP3K11, SAXO4, GPS1, CXXC1, FAM89B, PTDSS2, PLEKHG4, NPEPL1, RNPEPL1,
PIGZ, JOSD2, PHC2, ZNF768, REXO4, LIMS2, ARAP3, TSEN34, HYAL2, TPRA1, SDF4, SCYL1, SIRT6, RANGAP1, NT5DC2, RTEL1, VARS1, SCNN1D, CCDC188, TAOK2, TSPO, INPPL1, ADAMTS10, KAT2A, ZNF692,
SART1, NR1H2, ARAP1, RSAD1, MEN1, ULK3, CRYGS, ADRM1, CFAP184, TMEM250, PHRF1, CSNK1G2, CTTN, MOGS, TMEM259, MAPK11, SH3GL1, SARS1, PRR14, NISCH, PYCR2, OGFR, SHFL, B3GALT6, SLC39A13,
TRIB3, MARS1, DDX41, ATP13A1, KIFC2, ERMARD, CTBP1, TNFRSF6B, TFE3, LMF1, SH3GLB2, SHC1, FASTK, RPUSD1, UCK1, EEF1D, CCDC106, GPR108, TBC1D3L, TAFAZZIN, FBXW5, TELO2, RNF187, NFKBIL1, MIB2,
HDAC7, DHX58, TAB1, OSCAR, GIT1, DPRXP4, SLC10A5, MEF2B, ATAD3A, DNASE1L1, PPP6R1, INO80E, GSDMD, DNAJC11, MED25, GRINA, STK11IP, EFEMP2, DUS1L, SYMPK, PCYT2, AKT1, AGAP3, TBKBP1, TCIRG1,
TBL3, TPCN1, AGTRAP, CPNE7, TGM1, ADAM15, TAF6L, CDK16, AMIGO2, NOL3, MST1L, SELENOO, PPP1R12C, CDK11B, RAB24, TMEM63B, GPAT4, PARP10, IKBKG, SLC52A2, MAN2C1, ACADVL, MGAT4B, NRSN2, MAPK8IP3,
ZNF598, NOXA1, TSPAN4, CDH4, STK25, SLC25A28, TNIP2, MAFIP, BEST4, DRAP1, CCDC85B, AGPAT2, CAPNS1, MVP, ATXN2L, TRADD, UCN, NSMF, MATCAP1, NELFB, SRRT, CLCN7, ZNF513, TRIM26, TMEM161A,
CORO1B, RPL29, SUPT5H, U2AF2, PFDN6, FBXL6, NARS1, DVL3, MROH6, PRKCSH, ZNF524, HGH1, RPL14, LEMD2, ZBTB48, SNAI3, DPH7, DTX1, POLG, TRPC4AP, FSTL3, MUS81, TMEM94, ZFYVE28, CRIP2,
PAXX, CPTP, HRAS, ENTPD6, FAM50A, PPP2R5B, TAX1BP3, CCHCR1, LZTR1, AXIN1, CBLN3, STAT6, RAB11FIP3, MST1P2, SLC35A4, PDIA2, NFKB2, THAP7, C1QTNF5, DGKQ, G6PD, SHKBP1, AF131216.1, PDLIM7, UXS1,
NCSTN, ITGA3, FCN3, USP35, ACTR1A, PYGB, TNFRSF1A, STRADA, TRAF7, FAM20C, LTBP3, RELA, XKR8, CIZ1, SAMD10, ME3, TLE5, SIPA1, SF1, ZBTB12, GPSM1, PIP4K2B, GPAA1, ENGASE, PIGQ,
GAK, UNC93B1, DGAT1, ZNF511, SNRNP70, CAPN10, TRMT2A, RNPEP, TKT, RIC8A, SLC2A4RG, CBS, SCRIB, STARD10, CFAP298, MSL1, IPO13, PXN, E4F1, PFKFB1, TIMP1, PSME3IP1, ZNF777, CDIPT, CD151,
NOL6, MST1, RPL19, CNOT3, HDAC10, MARVELD1, AAAS, RIN3, FLOT1, TERT, FBRS, DCST2, NPIPB15, ABTB1, ZNF784, ATXN7L2, CNOT12, RHOT2, C1orf159, FBXO41, SARS2, TEX19, LMF2, CLASRP, XAB2
